Disease: cataract 27
Species: Rattus norvegicus
Database: Rat Genome Database disease ontology annotations
Description: A cataract that has material basis in mutation in the region 2p12.
Identifier: DOID:0110233
Synonyms: cataract 27 nuclear progressive; Cataract, Congenital, Nuclear Progressive; CCNP; CTRCT27; nuclear progressive cataract
Parent terms: is a genetic disease; is a cataract
Evidence codes: ISO sequence orthology

Genes annotated directly (2):
- Gja8 (gap junction protein, alpha 8): ISO from CTD PMID:14627691
- Pax6 (paired box 6): ISO PMID:22393272
